Organism: Homo sapiens
Source: miEAA, miRTarBase mature

microRNAs (61):
hsa-miR-4433a-3p hsa-miR-30a-3p hsa-miR-548ah-5p hsa-miR-30a-5p hsa-miR-6513-5p hsa-miR-4298 hsa-miR-4668-5p hsa-miR-3127-3p hsa-miR-1302 hsa-miR-3163 hsa-miR-193b-3p hsa-miR-34a-5p hsa-miR-6728-5p hsa-miR-210-3p hsa-miR-3122 hsa-miR-6769a-3p hsa-miR-425-5p hsa-miR-3913-5p hsa-miR-6797-5p hsa-miR-5585-5p hsa-miR-4779 hsa-miR-193b-5p hsa-miR-30d-3p hsa-miR-629-3p hsa-miR-548az-5p
hsa-miR-3609 hsa-miR-6756-3p hsa-miR-222-3p hsa-miR-223-3p hsa-miR-450b-3p hsa-miR-484 hsa-miR-4323 hsa-miR-4713-5p hsa-miR-101-3p hsa-miR-30e-3p hsa-miR-3662 hsa-miR-4724-5p hsa-miR-744-5p hsa-miR-221-3p hsa-miR-101-5p hsa-miR-548ax hsa-miR-6757-3p hsa-miR-6867-3p hsa-miR-6513-3p hsa-miR-31-5p hsa-miR-548ao-5p hsa-miR-3943 hsa-miR-6074 hsa-miR-3148 hsa-miR-1249-5p
hsa-miR-5584-5p hsa-miR-892c-5p hsa-miR-5089-5p hsa-miR-132-3p hsa-miR-9-5p hsa-miR-4768-3p hsa-miR-3117-5p hsa-miR-323a-3p hsa-miR-548t-5p hsa-miR-506-5p hsa-miR-769-3p

microRNA set: STMN1
